Set: PMC8477010-Table 7.XLSX-C5 MF - Up-Unnamed 6
Species: Homo sapiens
Database: Enrichr library Rummagene signatures
Study: PMC8477010
Set type: gene sets mined from supplementary tables of open-access papers
Resource: https://rummagene.com/

Labelled up (438):
RNF8, KDM4C, KDM3B, FUS, CCNT1, CCNT2, SRF, FMR1, SP3, THRA, ACTB, DNMT1, DDX11L8, ING2, STAT3, DLX2, DDX5, NCOR2, ZNF354B, MEIS3P2, TTC5, ACTN4, WDR82, RBL2, HMGN3,
NIPBL, OVOL2, ATF2, PHF21A, SMAD3, MITF, HES5, ASCL1, FOS, PHF13, CABIN1, MTA2, EZH2, HMGN5, TSHZ1, NCAPH2, PRDM1, HNRNPCL4, L3MBTL1, NFATC3, SIRT7, CSNK2B, HMGN2, CREB3L1, HNRNPCL2,
POLD1, MRNIP, HDAC7, CDYL, GLI1, WBP2, MSL1, ESR1, SFPQ, BAHCC1, SMARCD1, CKS2, TFAM, TOP2A, CENPA, ASXL2, TSHZ2, ZEB1, PELP1, MTA1, KAT2A, RBL1, BAHD1, NOC2L, USP51,
LHX2, MEF2C, CEBPB, FLI1, SMARCA2, CBX5, DNMT3B, FANCM, TFAP2B, MTA3, FEZF2, GTF2B, ING5, URI1, MBD5, KDM8, ASH2L, MLLT3, PRIMPOL, EP300, HDAC2, CHAF1A, APBB1, PRDM5, ELK4,
SREBF1, POLR3A, BEND6, ACTL6A, ADNP, SMARCC1, PYGO2, RCC1, PCGF1, BCAS3, DLX1, SIN3A, HP1BP3, NOC3L, POU4F1, NFKB1, TP53, ASXL1, TLE4, UBTF, H3-5, WAC, NOTCH1, DHX30, CREBBP,
ATAD2B, PWWP2A, REST, MEIS1, POLR2A, KDM4F, SMARCB1, CITED2, PRKAA2, HCFC1, MBD3, CRAMP1, DDX12P, SIN3B, NUP98, FOXO4, KLF4, HNRNPU, NONO, POLR2B, RUNX2, CIC, GRWD1, HDAC4, NCOA1,
KDM4E, MED1, RAD17, CENPF, BAP1, POLA1, EBF2, RAD51, PRDM2, RIT2, PHF23, UPF1, TRIM28, GATA2, MLLT6, SMARCA1, NCOA5, MORC2, CDK1, PATZ1, STAT1, JUN, AR, NEUROD1, KDM3A,
JARID2, DDX11, CHD7, SSBP1, USP3, ZKSCAN4, RING1, RERE, GABPA, ENY2, RARA, PRMT6, THRB, ARID3A, POLQ, HNRNPD, ASF1A, HNRNPC, MCM8, CHD8, RBMX, ZNHIT1, GMNN, RBPJ, TCF7L1,
GMNC, ISL1, NFATC2, CBX4, SMAD4, CDK9, MSH2, ANKRD17, ZIC2, STAT5B, JMJD1C, RAD21, H1-0, GTF2F1, TDRD3, RNF20, UTY, PCNA, ASH1L, SMARCD3, NSD1, RXRA, HMGN1, PKN1, SLC30A9,
LRWD1, PAF1, REL, HMGA1, TP63, SUPT6H, STAG3, BRD3, CTBP2, BCL6, TTF1, NCAPD2, CBX2, NPM3, EGR2, CTNNB1, YAP1, KLHDC3, NCOA6, SMARCA4, FAAP24, EED, POLG, ZNF274, ASXL3,
SMARCA5, CRTC2, CBX1, SSRP1, SOX9, POLR3D, NAP1L4, KDM1A, RELB, NFATC1, MEF2A, SMAD6, RUVBL2, IFT74, RNF2, TADA2B, SHMT2, PRDM7, RNF168, POLR1A, NCOA2, CITED1, E2F4, PBRM1, TRIM37,
SMARCC2, GPER1, NFE2L1, TNRC18, CTCF, NCAPD3, TOP2B, SUPT5H, DNTTIP1, KDM5A, H3-3A, RBBP4, NUP62, KDM4D, SMARCD2, ATRX, MNT, JDP2, PRDM15, MPHOSPH8, SAP30L, SMC3, MBD6, MORF4L1, PPARGC1A,
RNF169, FOXO1, GATAD2B, RNF4, APEX1, CENPB, PHF19, SAFB, TPR, WDHD1, MLH1, BRD2, MEN1, EP400, HNRNPCL1, GLI2, CHD4, CDT1, HR, NUCKS1, PRKAA1, TADA2A, VRK1, UBE2T, SATB2,
MCM9, WDR13, NPM1, TRIM66, PRDM11, PHF8, SATB1, AJUBA, UXT, TAF2, BARX2, PRDM9, SMC1A, UHRF1, NCOR1, HDAC5, SKIL, HDAC1, SMARCE1, PBX2, ZNF711, PCGF2, DHX9, MBD2, TSHZ3,
MSH6, NAP1L2, NFAT5, HIRA, RBPJL, TOX3, CLOCK, ATF5, NFATC4, EPOP, PHF1, NCAPH, NKAP, MLH3, SIRT2, SUPT16H, EOMES, REC8, SUZ12, ELK1, STAG1, MTF2, NELFE, NUDT21, EZH1,
CDC45, TAL1, PRDM12, AUTS2, MAPK15, PRKCB, PPARG, KDM6B, MEIS3, INSM1, EHMT2, HDAC3, FOXO3, MED12, SVEP1, ATAD2, NUPR1, MCMBP, GRHL3, EGFR, SOX10, FOXC2, GTF2H1, HINFP, NFIA,
RAN, HSF1, STAG2, BRD4, RELA, ERCC6, KAT2B, GLI3, CALCOCO1, WRN, KDM6A, DNAJC2, ARX, LDB1, ZKSCAN3, APTX, SUV39H1, TOP1, TCF7L2, SETD7, GRHL1, NKX2-2, DDX1, MEIS3P1, MLLT10,
FOSL2, POLE, TRIM24, PAX6, DNMT3A, EGR1, LEF1, CAMTA2, FOXC1, ARID1A, PRDM4, SETDB1, SMAD2
